Organism: Danio rerio
Source: Alliance of Genome Resources disease annotations
Evidence codes: IEA electronic annotation

Associated genes (19):
- il1b (interleukin 1, beta): marker via orthology, IEA based on Il1b (Rno)
- il6 (interleukin 6 (interferon, beta 2)): marker via orthology, IEA based on IL6 (Hsa)
- apoa4b.1 (apolipoprotein A4 b, tandem duplicate 1): marker via orthology, IEA based on APOA4 (Hsa)
- mhc2dcb (major histocompatibility complex class II DCB gene): implicated via orthology, IEA based on HLA-DRB1 (Hsa)
- mhc2d8.45b1 (major histocompatibility complex class II d8.45b1): implicated via orthology, IEA based on HLA-DRB1 (Hsa)
- sod3a (superoxide dismutase 3, extracellular a): implicated via orthology, IEA based on SOD3 (Hsa)
- mhc2dab (major histocompatibility complex class II DAB gene): implicated via orthology, IEA based on HLA-DRB1 (Hsa)
- dmxl2 (Dmx like 2): implicated via orthology, IEA based on DMXL2 (Hsa)
- rpia (ribose 5-phosphate isomerase A (ribose 5-phosphate epimerase)): implicated via orthology, IEA based on RPIA (Hsa)
- apoa4b.3 (apolipoprotein A4 b, tandem duplicate 3): marker via orthology, IEA based on APOA4 (Hsa)
- apoa4a (apolipoprotein A4 a): marker via orthology, IEA based on APOA4 (Hsa)
- sod2 (superoxide dismutase 2, mitochondrial): implicated via orthology, IEA based on SOD2 (Hsa)
- serpine1 (serpin peptidase inhibitor, clade E (nexin, plasminogen activator inhibitor type 1), member 1): marker via orthology, IEA based on SERPINE1 (Hsa)
- mhc2dbb (major histocompatibility complex class II DBB gene): implicated via orthology, IEA based on HLA-DRB1 (Hsa)
- apoa4b.2 (apolipoprotein A4 b, tandem duplicate 2): marker via orthology, IEA based on APOA4 (Hsa)
- ttr (transthyretin (prealbumin, amyloidosis type I)): implicated via orthology, IEA based on TTR (Hsa)
- mhc2dgb (major histocompatibility complex class II DGB gene): implicated via orthology, IEA based on HLA-DRB1 (Hsa)
- sod3b (superoxide dismutase 3, extracellular b): implicated via orthology, IEA based on SOD3 (Hsa)
- cst3 (cystatin C (amyloid angiopathy and cerebral hemorrhage)): marker via orthology, IEA based on CST3 (Hsa)

Further genes annotated to more specific terms (56):
- abca1a (ATP binding cassette subfamily A member 1a)
- abca1b (ATP binding cassette subfamily A member 1b)
- abhd12 (abhydrolase domain containing 12, lysophospholipase)
- acox1 (acyl-CoA oxidase 1, palmitoyl)
- aire (autoimmune regulator)
- atl1 (atlastin GTPase 1)
- atl3 (atlastin 3)
- bace1 (beta-secretase 1)
- ccl38.1 (chemokine (C-C motif) ligand 38, duplicate 1)
- ccl38.6 (chemokine (C-C motif) ligand 38, duplicate 6)
- cct4 (chaperonin containing TCP1, subunit 4 (delta))
- cct5 (chaperonin containing TCP1, subunit 5 (epsilon))
- cct7 (chaperonin containing TCP1, subunit 7 (eta))
- ctsba (cathepsin Ba)
- ctsbb (cathepsin Bb)
- dhh (desert hedgehog signaling molecule)
- dnmt1 (DNA methyltransferase 1)
- dst (dystonin)
- elp1 (elongator acetyltransferase complex subunit 1)
- elp3 (elongator acetyltransferase complex subunit 3)
- gdnfa (glial cell derived neurotrophic factor a)
- gdnfb (glial cell derived neurotrophic factor b)
- grm5a (glutamate metabotropic receptor 5a)
- grm5b (glutamate metabotropic receptor 5b)
- hars (histidyl-tRNA synthetase)
- hcrt (hypocretin neuropeptide precursor)
- igf1 (insulin like growth factor 1)
- igf1ra (insulin like growth factor 1a receptor)
- igf1rb (insulin like growth factor 1b receptor)
- igf2a (insulin like growth factor 2a)
- igf2b (insulin like growth factor 2b)
- kif1aa (kinesin family member 1Aa)
- kif1ab (kinesin family member 1Ab)
- mmp9 (matrix metallopeptidase 9)
- mpz (myelin protein zero)
- ndc1 (NDC1 transmembrane nucleoporin)
- ngfa (nerve growth factor a (beta polypeptide))
- ngfb (nerve growth factor b (beta polypeptide))
- nr3c1 (nuclear receptor subfamily 3, group C, member 1 (glucocorticoid receptor))
- ntrk1 (neurotrophic tyrosine kinase, receptor, type 1)
- pmp22a (peripheral myelin protein 22a)
- pmp22b (peripheral myelin protein 22b)
- polg2 (polymerase (DNA directed), gamma 2, accessory subunit)
- prdm12a (PR domain containing 12a)
- prdm12b (PR domain containing 12b)
- retreg1 (reticulophagy regulator 1)
- rfc1 (replication factor C (activator 1) 1)
- sox10 (SRY-box transcription factor 10)
- sptlc1 (serine palmitoyltransferase, long chain base subunit 1)
- sptlc2a (serine palmitoyltransferase, long chain base subunit 2a)
- sptlc2b (serine palmitoyltransferase, long chain base subunit 2b)
- sptlc3 (serine palmitoyltransferase, long chain base subunit 3)
- tecpr2 (tectonin beta-propeller repeat containing 2)
- wnk1a (WNK lysine deficient protein kinase 1a)
- wnk1b (WNK lysine deficient protein kinase 1b)
- zfhx2 (zinc finger homeobox 2)

Disease: polyneuropathy
A peripheral system disease that is characterized by damage affecting peripheral nerves (peripheral neuropathy) in roughly the same areas on both sides of the body, featuring weakness, numbness, pins-and-needles, and burning pain.
Identifier: DOID:1389
Synonyms: acquired polyneuropathies; acquired polyneuropathy; Familial Polyneuropathies; Familial Polyneuropathy; inherited polyneuropathy; motor polyneuropathies
Parent terms: is a peripheral nervous system disease
Child terms with annotated genes: hereditary sensory and autonomic neuropathy (25); 46,XY gonadal dysgenesis with minifascicular neuropathy (1); mitochondrial DNA depletion syndrome 16B (1); neurodevelopmental disorder with achalasia, polyneuropathy, and alacrima (1); PHARC syndrome (1); PCWH syndrome (2); Tangier disease (2); alcoholic neuropathy (8); sensory peripheral neuropathy (4); polyradiculoneuropathy (16); demyelinating polyneuropathy (2)
